Digestive Tract Morphogenesis (GO:0048546)
Homo sapiens, Enrichr library GO Biological Process 2026

Set type: genes annotated to a Gene Ontology biological process
Resource: http://www.geneontology.org/

Genes (17):
AGR2, BBS7, EPHB3, FGFR2, FOXF1, GLI1, ID2, NIPBL, PDGFRA, PERCC1, RBPMS2, SFRP5, SIX2, SOX11, SOX17, STRA6, TCF21
